Transcription factor: ZNF689 (zinc finger protein 689)
Species: Homo sapiens
Database: ChEA3 tissue library, urinary
Content: genes co-expressed with the factor in samples of this tissue

Co-expressed genes (300):
CDC25A, NKX2-5, SLAIN1, PARP1, MCM2, DHFR, RNF40, SSRP1, IGF2BP1, GATA4, CDT1, CDX2, GBX1, DPYSL5, PRMT5, MCM7, USP39, DLX4, ABT1, PDXP, BARHL2, BRSK2, MPP2, RFC2, RIMS4,
NT5C3B, RFC5, TAF5, LBX1, CBX2, PITX3, RAC3, GEMIN4, NCAPD3, NEUROG2, MCM10, CHAF1A, MCM3, HOXD13, CDC45, ZNF768, DHX30, EN2, UBE2O, JPH3, MDC1, COPS3, TCOF1, CCT7, XRCC6,
CERS1, GRK6, FZD9, NCAPH, ORC1, DTL, SP9, NUP205, C1QBP, MCM6, EXO1, CDC23, DIRAS1, BIRC5, SCML2, GLO1, KHSRP, PFAS, CDC7, MAZ, FEN1, ZNF48, RPA2, SENP3, PCGF6,
TRAP1, CDC6, EIF4A3, DNAAF5, MCM4, RNASEH2A, SNCB, SNAP47, ALKBH1, ENTREP3, HTR6, PRC1, NKRF, ILF2, CENPV, NPAS1, PAICS, EFTUD2, RRM1, POLA2, BCOR, NOLC1, NUP133, MTHFD1, SNRPB,
BLM, MRPL37, POU4F1, CCT3, PA2G4, SLC35F1, DLX2, NME4, HDHD5, DEAF1, NOC2L, TIPIN, REEP2, ESPL1, NKX3-2, CCT4, MYBL2, RCC1, SUPT16H, CENPU, LMNB1, CKAP2, RPS2, RANBP1, TCP1,
SIX1, STIP1, WBP11, DCLRE1B, SYT3, BYSL, HROB, NABP2, AGBL5, UNG, USP1, MCMBP, INTS14, FBXO5, UBE2S, CDCA5, GMNN, RACK1, TEDC2, KATNA1, KIF22, NCAPD2, FBL, HIRIP3, HNRNPC,
CDC25C, NONO, HAND1, DNAJC8, SF3A3, LIN9, LINC02693, NCAPG, RAD54L, LHX2, BORA, PLK1, WASF1, EDC3, RAN, SNRNP40, FARSA, KIF11, DAXX, SAAL1, SETD1A, MCM5, NLE1, TIMELESS, GINS2,
HSF2, CCDC117, NDC1, PUSL1, ELOVL4, POP7, CKB, PPIL1, WNT10B, FOXG1, SPINK2, LBR, DNMT1, CSNK1E, ISL2, DDX20, KPNB1, FOXRED2, ENTR1, DRG1, MRM2, PRRT4, TARS2, PDCD2, XRCC3,
SNRPA1, POLE3, AGK, EEF2, SNRPA, SMOC1, HASPIN, AURKB, HEY1, ATF4, SAE1, EIF3B, CHD1L, ZWINT, POLD1, TUBG1, GLA, KCNC1, RRP7A, IPO4, HIRA, COIL, GTF3C1, NKX2-8, KCNB2,
DPF1, RDM1, MRPL10, ABCF2, GEMIN5, CTPS1, RNF138, PAGR1, EIF3I, MLST8, PPM1E, ADAM11, ELK1, SNRPD3, NME1, DARS2, PRIM1, C18ORF21, TRIP13, MKS1, PAX3, YTHDF2, SERBP1, MPI, ASF1B,
GTSE1, MAD2L1, ESS2, PCMT1, KIF4A, MSH6, AARS2, DCLRE1A, GNAZ, RPA1, CILP2, LTV1, PPP5C, ARHGDIG, ACLY, MASTL, KLHDC3, PHGDH, C9orf40, RADX, FTLP12, NOP2, PELP1, IMPDH2, INCENP,
TIGD3, TFAM, TOP3A, GTPBP3, TICRR, LRR1, RIOK1, POLR3A, YDJC, RP11-251G23.2, NVL, ART5, NOP14, GTF3C5, C8orf33, XTBD1, MAD2L2, CENPQ, BUB1, ENO1, UBL7, TOMM40, LAS1L, TARS1, TTK
